Organism: Mus musculus
Source: Alliance of Genome Resources curated wild-type expression
Aspect: anatomical structure

Genes expressed here (222):
- Lmtk2: (TS23, RNA in situ) PMID:21267068
- Lmo4: (TS23, RNA in situ) PMID:21267068
- Gprasp2: (TS23, RNA in situ) PMID:21267068
- Cd47: (TS23, RNA in situ) PMID:21267068
- Slc4a3: (TS23, RNA in situ) PMID:21267068
- Wasf3: (TS23, RNA in situ) PMID:21267068
- Dcc: (TS23, RNA in situ) PMID:21267068
- Kbtbd4: (TS23, RNA in situ) PMID:21267068
- Nts: (TS23, RNA in situ) PMID:21267068
- 6330444E15Rik: (TS23, RNA in situ) PMID:21267068
- Hdac6: (TS23, RNA in situ) PMID:21267068
- Scn3b: (TS23, RNA in situ) PMID:21267068
- Ndp: (TS23, RNA in situ) PMID:21267068; (TS22, RNA in situ) PMID:8789439
- Cacna2d1: (TS23, RNA in situ) PMID:21267068
- Draxin: (TS23, RNA in situ) PMID:21267068
- Camkv: (TS23, RNA in situ) PMID:21267068
- Sirpa: (TS23, RNA in situ) PMID:21267068
- Rala (Ras like proto-oncogene A): (TS23, RNA in situ) PMID:21267068
- Kctd6: (TS23, RNA in situ) PMID:21267068
- Diras1 (DIRAS family, GTP-binding RAS-like 1): (TS23, RNA in situ) PMID:21267068
- Syn2: (TS23, RNA in situ) PMID:21267068
- Ywhab: (TS23, RNA in situ) PMID:21267068
- Bach2: (TS23, RNA in situ) PMID:21267068
- Myc: (TS23, RNA in situ) PMID:21267068
- Afap1l2: (TS23, RNA in situ) PMID:21267068
- Marchf1: (TS23, RNA in situ) PMID:21267068
- Brinp1: (TS23, RNA in situ) PMID:21267068
- Usp14 (ubiquitin specific peptidase 14): (TS23, RNA in situ) PMID:21267068
- Nxph3: (TS23, RNA in situ) PMID:21267068
- Grid1: (TS23, RNA in situ) PMID:21267068
- Hsd17b7: (TS23, RNA in situ) PMID:21267068
- Dusp26: (TS23, RNA in situ) PMID:21267068
- Cacna2d2: (TS23, RNA in situ) PMID:21267068
- Zcchc18: (TS23, RNA in situ) PMID:21267068
- Gjd2: (TS23, RNA in situ) PMID:21267068
- Dync1i1: (TS23, RNA in situ) PMID:21267068
- Rasgef1b: (TS23, RNA in situ) PMID:21267068
- Lrrtm1: (TS23, RNA in situ) PMID:21267068
- Hdac5: (TS23, RNA in situ) PMID:21267068
- Cdan1: (TS23, RNA in situ) PMID:21267068
- Rasgef1c: (TS23, RNA in situ) PMID:21267068
- Ifi44l: (TS23, RNA in situ) PMID:21267068
- Jph4: (TS23, RNA in situ) PMID:21267068
- Syngr3: (TS23, RNA in situ) PMID:21267068
- Sh3bp2: (TS23, RNA in situ) PMID:21267068
- Kcnj14: (TS23, RNA in situ) PMID:21267068
- Dlg2: (TS23, RNA in situ) PMID:21267068
- Homer2: (TS23, RNA in situ) PMID:21267068
- Abhd4: (TS23, RNA in situ) PMID:21267068
- Unc5b: (TS23, RNA in situ) PMID:21267068
- Lypd1: (TS23, RNA in situ) PMID:21267068
- Sel1l3: (TS23, RNA in situ) PMID:21267068
- Serpine2 (serine (or cysteine) peptidase inhibitor, clade E, member 2): (TS23, RNA in situ) PMID:21267068
- Sorcs3: (TS23, RNA in situ) PMID:21267068
- Kcna6: (TS23, RNA in situ) PMID:21267068
- Mindy3: (TS23, RNA in situ) PMID:21267068
- Npy: (TS23, RNA in situ) PMID:21267068
- Zmat4: (TS23, RNA in situ) PMID:21267068
- D430041D05Rik: (TS23, RNA in situ) PMID:21267068
- Frzb: (TS23, RNA in situ) PMID:21267068
- Eml6 (echinoderm microtubule associated protein like 6): (TS23, RNA in situ) PMID:21267068
- Hmgn1: (TS23, RNA in situ) PMID:21267068
- Slc7a4: (TS23, RNA in situ) PMID:21267068
- A130014H13Rik: (TS23, RNA in situ) PMID:21267068
- Igsf21: (TS23, RNA in situ) PMID:21267068
- Rftn1: (TS23, RNA in situ) PMID:21267068
- Pgcka1: (TS23, RNA in situ) PMID:21267068
- Snhg11: (TS23, RNA in situ) PMID:21267068
- Npdc1: (TS23, RNA in situ) PMID:21267068
- Gabrg2 (gamma-aminobutyric acid type A receptor, subunit gamma 2): (TS23, RNA in situ) PMID:21267068
- Camk2a: (TS23, RNA in situ) PMID:21267068
- Cntn6: (TS23, RNA in situ) PMID:21267068
- Prkce: (TS23, RNA in situ) PMID:21267068
- Olfm1: (TS23, RNA in situ) PMID:21267068
- Gabra2 (gamma-aminobutyric acid type A receptor subunit alpha 2): (TS23, RNA in situ) PMID:21267068
- Kera: (TS23, RNA in situ) PMID:21267068
- Efnb3: (TS23, RNA in situ) PMID:21267068
- Gphn: (TS23, RNA in situ) PMID:21267068
- Sybu: (TS23, RNA in situ) PMID:21267068
- Porcn: (TS23, RNA in situ) PMID:21267068
- Slitrk2: (TS23, RNA in situ) PMID:21267068
- Dynll2: (TS23, RNA in situ) PMID:21267068
- Pxk: (TS23, RNA in situ) PMID:21267068
- Cyp2j6: (TS23, RNA in situ) PMID:21267068
- Asns: (TS23, RNA in situ) PMID:21267068
- Tmem35a (transmembrane protein 35A): (TS23, RNA in situ) PMID:21267068
- Evx2: (TS23, RNA in situ) PMID:21267068
- Pla2g5: (TS23, RNA in situ) PMID:21267068
- Add2: (TS23, RNA in situ) PMID:21267068
- H1f3: (TS23, RNA in situ) PMID:21267068
- Gas7 (growth arrest specific 7): (TS23, RNA in situ) PMID:21267068
- Clcn7: (TS23, RNA in situ) PMID:21267068
- Stxbp2: (TS23, RNA in situ) PMID:21267068
- Ctxn1 (cortexin 1): (TS23, RNA in situ) PMID:21267068
- Mien1: (TS23, RNA in situ) PMID:21267068
- 4930544M13Rik (RIKEN cDNA 4930544M13 gene): (TS23, RNA in situ) PMID:21267068
- Grin3a (glutamate receptor ionotropic, NMDA3A): (TS23, RNA in situ) PMID:21267068
- Rhbdl1: (TS23, RNA in situ) PMID:21267068
- Scd3: (TS23, RNA in situ) PMID:21267068
- Btbd3: (TS23, RNA in situ) PMID:21267068
- Cend1: (TS23, RNA in situ) PMID:21267068
- Cflar: (TS23, RNA in situ) PMID:21267068
- Klhl8: (TS23, RNA in situ) PMID:21267068
- Cacnb2: (TS23, RNA in situ) PMID:21267068
- Gucy1b1: (TS23, RNA in situ) PMID:21267068
- Cntn1: (TS23, RNA in situ) PMID:21267068
- Dpp6 (dipeptidylpeptidase 6): (TS23, RNA in situ) PMID:21267068
- Sbf1: (TS23, RNA in situ) PMID:21267068
- Prrc2b: (TS23, RNA in situ) PMID:21267068
- Nhlh1: (TS23, RNA in situ) PMID:21267068
- Arxes1: (TS23, RNA in situ) PMID:21267068
- Prune2: (TS23, RNA in situ) PMID:21267068
- Metrn: (TS23, RNA in situ) PMID:21267068
- Stx3: (TS23, RNA in situ) PMID:21267068
- Mapt: (TS23, RNA in situ) PMID:21267068
- Psma3: (TS23, RNA in situ) PMID:21267068
- Sh3bp4: (TS23, RNA in situ) PMID:21267068
- Tmem145: (TS23, RNA in situ) PMID:21267068
- Ncdn: (TS23, RNA in situ) PMID:21267068
- Ptpro (protein tyrosine phosphatase receptor type O): (TS23, RNA in situ) PMID:21267068
- Mgst1: (TS23, RNA in situ) PMID:21267068
- Rnf227 (ring finger protein 227): (TS23, RNA in situ) PMID:21267068
- Mybpc1: (TS23, RNA in situ) PMID:21267068
- Ddhd1 (DDHD domain containing 1): (TS23, RNA in situ) PMID:21267068
- Elfn1: (TS23, RNA in situ) PMID:21267068
- Tfap2e: (TS23, RNA in situ) PMID:21267068
- Bcar1: (TS23, RNA in situ) PMID:21267068
- Osgin1: (TS23, RNA in situ) PMID:21267068
- Cdhr1 (cadherin-related family member 1): (TS23, RNA in situ) PMID:21267068
- Arhgap44: (TS23, RNA in situ) PMID:21267068
- Ftsj3: (TS23, RNA in situ) PMID:21267068
- Ctbp2 (C-terminal binding protein 2): (TS23, RNA in situ) PMID:21267068
- Shtn1: (TS23, RNA in situ) PMID:21267068
- Cltb (clathrin light chain B): (TS23, RNA in situ) PMID:21267068
- Scg2: (TS23, RNA in situ) PMID:21267068
- Ngly1: (TS23, RNA in situ) PMID:21267068
- Cacna1e: (TS23, RNA in situ) PMID:21267068
- Zcchc12: (TS23, RNA in situ) PMID:21267068
- Mtmr7: (TS23, RNA in situ) PMID:21267068
- Crtac1 (cartilage acidic protein 1): (TS23, RNA in situ) PMID:21267068
- Fam13c: (TS23, RNA in situ) PMID:21267068
- Nfil3: (TS23, RNA in situ) PMID:21267068
- Mical3: (TS23, RNA in situ) PMID:21267068
- Trim36: (TS23, RNA in situ) PMID:21267068
- Syt2: (TS23, RNA in situ) PMID:21267068
- Syt1: (TS23, RNA in situ) PMID:21267068
- Bmerb1: (TS23, RNA in situ) PMID:21267068
- Rtn4rl2: (TS23, RNA in situ) PMID:21267068
- Sall1: (TS23, RNA in situ) PMID:21267068
- Cdipt: (TS23, RNA in situ) PMID:21267068
- Qki: (TS23, RNA in situ) PMID:21267068
- Ppp1r1a: (TS23, RNA in situ) PMID:21267068
- Acat2: (TS23, RNA in situ) PMID:21267068
- B4galnt1: (TS23, RNA in situ) PMID:21267068
- Atp6v1c1: (TS23, RNA in situ) PMID:21267068
- Tmem132d: (TS23, RNA in situ) PMID:21267068
- Stk32b: (TS23, RNA in situ) PMID:21267068
- Cyp2j9: (TS23, RNA in situ) PMID:21267068
- Nyap1: (TS23, RNA in situ) PMID:21267068
- Stmn3: (TS23, RNA in situ) PMID:21267068
- Ttc9b: (TS23, RNA in situ) PMID:21267068
- Nxph4: (TS23, RNA in situ) PMID:21267068
- Snap91: (TS23, RNA in situ) PMID:21267068
- Scgn: (TS23, RNA in situ) PMID:21267068
- Zfp52: (TS23, RNA in situ) PMID:21267068
- Osbpl5: (TS23, RNA in situ) PMID:21267068
- Prkar1b: (TS23, RNA in situ) PMID:21267068
- Ints10: (TS23, RNA in situ) PMID:21267068
- Unc5a: (TS23, RNA in situ) PMID:21267068
- Acsl6: (TS23, RNA in situ) PMID:21267068
- Gad1: (TS26, immunohistochemistry) PMID:11731457
- Cacnb4: (TS23, RNA in situ) PMID:21267068
- Mmd2: (TS23, RNA in situ) PMID:21267068
- Vstm2b: (TS23, RNA in situ) PMID:21267068
- Atp6v1b1: (TS23, RNA in situ) PMID:21267068
- Carns1: (TS23, RNA in situ) PMID:21267068
- Slc17a6: (TS23, RNA in situ) PMID:21267068
- Synpr: (TS23, RNA in situ) PMID:21267068
- Ints4: (TS23, RNA in situ) PMID:21267068
- Nefl: (TS23, RNA in situ) PMID:21267068
- Wnt5b: (TS23, RNA in situ) PMID:21267068
- Klf6: (TS23, RNA in situ) PMID:21267068
- Cntn3: (TS23, RNA in situ) PMID:21267068
- Opcml: (TS23, RNA in situ) PMID:21267068
- Cdh4: (TS26, RNA in situ) PMID:9367432
- Sv2b: (TS23, RNA in situ) PMID:21267068
- Tmem50b: (TS23, RNA in situ) PMID:21267068
- Ccl2 (C-C motif chemokine ligand 2): (TS23, RNA in situ) PMID:21267068
- Tmem179: (TS23, RNA in situ) PMID:21267068
- Rmp64: (TS23, RNA in situ) PMID:21267068
- Gpc5: (TS23, RNA in situ) PMID:21267068
- Fabp7: (TS23, RNA in situ) PMID:21267068
- Ca11: (TS23, RNA in situ) PMID:21267068
- Acsl4: (TS23, RNA in situ) PMID:21267068
- Nrn1: (TS23, RNA in situ) PMID:21267068
- Plppr2 (phospholipid phosphatase related 2): (TS23, RNA in situ) PMID:21267068
- Mef2c: (TS23, RNA in situ) PMID:21267068
- Zscan26: (TS23, RNA in situ) PMID:21267068
- Rgcc: (TS23, RNA in situ) PMID:21267068
- Bcar3: (TS23, RNA in situ) PMID:21267068
- Mettl25: (TS23, RNA in situ) PMID:21267068
- Baiap2: (TS23, RNA in situ) PMID:21267068
- Cdh7: (TS23, RNA in situ) PMID:21267068
- Epcip (exosomal polycystin 1 interacting protein): (TS23, RNA in situ) PMID:21267068
- Gpr26: (TS23, RNA in situ) PMID:21267068
- Psd4: (TS23, RNA in situ) PMID:21267068
- Sphkap (SPHK1 interactor, AKAP domain containing): (TS23, RNA in situ) PMID:21267068
- Phyhip: (TS23, RNA in situ) PMID:21267068
- Ndufs5-ps (NADH:ubiquinone oxidoreductase core subunit S5, pseudogene): (TS23, RNA in situ) PMID:21267068
- Large1: (TS23, RNA in situ) PMID:21267068
- Dner: (TS23, RNA in situ) PMID:21267068
- Mast4: (TS23, RNA in situ) PMID:21267068
- Kcnip1: (TS23, RNA in situ) PMID:21267068
- Bkgd: (TS23, RNA in situ) PMID:21267068
- Tecr (trans-2,3-enoyl-CoA reductase): (TS23, RNA in situ) PMID:21267068
- Sod2: (TS23, RNA in situ) PMID:21267068
- Crym: (TS23, RNA in situ) PMID:21267068
- Vat1l: (TS23, RNA in situ) PMID:21267068
- Chst15: (TS23, RNA in situ) PMID:21267068
- Carmil1: (TS23, RNA in situ) PMID:21267068
- Pbx3: (TS23, RNA in situ) PMID:21267068
- Arpp21: (TS23, RNA in situ) PMID:21267068

Structure: olfactory cortex marginal layer
Identifier: EMAPA:17781
Parent terms: part of olfactory cortex
